TUBB (Homo sapiens): relations recorded in curated interaction databases (part 1 of 2)

TUBB interacts with AAR2 (BioGRID) [PMID 28515276]; ABI1 (IntAct/BioGRID) [PMID 31980649]; ACAT1 (BioGRID) [PMID 34079125]; ACE2 (BioGRID) [PMID 36057605, 36584595]; ACLY (BioGRID) [PMID 27664236]; ACO2 (BioGRID) [PMID 27684187]; ACTA1 (HPRD) [PMID 11780067]; ACTB (IntAct/HPRD) [PMID 11532003, 15047060, 16049941, 16944923]; ACTL6A (HPRD) [PMID 11780067]; ACTN4 (HPRD) [PMID 16944923]; ADAMTS4 (BioGRID) [PMID 33961781]; ADAP2 (BioGRID) [PMID 23285209]; ADAR (IntAct) [PMID 22810585]; ADARB1 (BioGRID) [PMID 32433965]; ADRB2 (BioGRID) [PMID 23798571]; AGO3 (IntAct/BioGRID) [PMID 19167051]; AGO4 (IntAct/BioGRID) [PMID 19167051]; AGR2 (BioGRID) [PMID 30575818]; AGRN (BioGRID) [PMID 29872149]; AIFM1 (BioGRID) [PMID 20360068, 33961781, 34079125]; AIRE (BioGRID) [PMID 23443559]; AKT1 (BioGRID) [PMID 16027165, 20856200]; ALDOA (HPRD) [PMID 8103323]; ALKBH3 (BioGRID) [PMID 25944111]; ANG (IntAct) [PMID 28777577].
TUBB interacts with ANKRD55 (BioGRID) [PMID 31620119]; ANXA1 (IntAct) [PMID 15047060]; ANXA2 (IntAct) [PMID 15047060]; ANXA5 (BioGRID) [PMID 26344197]; ANXA6 (IntAct/BioGRID/HPRD) [PMID 15047060, 16944923, 34079125]; AP2M1 (BioGRID) [PMID 19380743, 24189400]; APBB1 (HPRD) [PMID 16049941]; APP (IntAct/BioGRID/HPRD) [PMID 16049941, 21832049, 32814053]; APRT (BioGRID) [PMID 34079125]; AQP3 (BioGRID) [PMID 33961781]; ARAF (BioGRID) [PMID 29777862]; ARAP3 (BioGRID) [PMID 33961781]; ARC (HPRD) [PMID 11780067]; ARHGAP24 (BioGRID) [PMID 36168627]; ARHGEF1 (BioGRID) [PMID 33961781]; ARIH2 (BioGRID) [PMID 31253590]; ARL2 (IntAct/BioGRID) [PMID 20360068, 28514442, 33961781, 35831314]; ARL8B (BioGRID/HPRD) [PMID 15331635]; ARMC5 (BioGRID) [PMID 35687106]; ARMC6 (IntAct/BioGRID) [PMID 26496610]; ARRB1 (IntAct/BioGRID) [PMID 17620599]; ASB17 (BioGRID) [PMID 24337577]; ASH2L (BioGRID/HPRD) [PMID 12482968, 35831314]; ASXL1 (BioGRID) [PMID 36180891]; ASXL2 (BioGRID) [PMID 36180891].
TUBB interacts with ASXL3 (BioGRID) [PMID 36180891]; ATF1 (BioGRID) [PMID 25192599]; ATF2 (IntAct/BioGRID) [PMID 22304920]; ATP1A1 (BioGRID) [PMID 35681168]; ATP5F1A (IntAct) [PMID 15047060]; ATP5F1B (BioGRID) [PMID 26344197]; ATXN3 (BioGRID) [PMID 24685680, 30455355]; AURKA (BioGRID) [PMID 23443559]; AURKB (BioGRID) [PMID 23443559]; B4GALT1 (BioGRID/HPRD) [PMID 7744867]; B4GALT2 (BioGRID) [PMID 33961781]; BAG1 (BioGRID) [PMID 34428256]; BAG2 (IntAct) [PMID 18457437]; BAGE2 (BioGRID) [PMID 33961781]; BAP1 (BioGRID) [PMID 35446349]; BCL2L1 (BioGRID) [PMID 27684187]; BLK (IntAct/BioGRID) [PMID 31980649]; BMI1 (IntAct/BioGRID) [PMID 34316702]; BMPR1A (BioGRID) [PMID 27684187]; BMPR2 (IntAct/BioGRID/HPRD) [PMID 15188402]; BRCA1 (BioGRID/HPRD) [PMID 12353262, 26831064]; BRD4 (BioGRID) [PMID 30554943, 31239290]; BRD7 (BioGRID) [PMID 30940648]; BSG (BioGRID) [PMID 33961781]; BTF3 (BioGRID) [PMID 33644029, 35271311].
TUBB interacts with BTRC (BioGRID) [PMID 36199071]; BUB1B (BioGRID) [PMID 19503101]; C1QBP (HPRD) [PMID 14583623]; CA6 (BioGRID) [PMID 33961781]; CACYBP (BioGRID) [PMID 34079125]; CAD (BioGRID) [PMID 33961781]; CALCOCO2 (BioGRID) [PMID 33545068]; CALR (IntAct) [PMID 32814053]; CAMSAP2 (BioGRID) [PMID 34079125]; CAND1 (IntAct/BioGRID) [PMID 21145461]; CAPS (BioGRID) [PMID 33961781]; CAPZB (BioGRID) [PMID 35271311]; CBL (BioGRID) [PMID 15878338, 19380743, 36470425]; CBR3 (BioGRID) [PMID 34079125]; CBX5 (IntAct) [PMID 19498464]; CCND1 (HPRD) [PMID 17289029]; CCNF (BioGRID) [PMID 36114006]; CCP110 (BioGRID) [PMID 33961781]; CCT2 (IntAct/BioGRID/HPRD) [PMID 11532003, 23190606, 28514442, 33961781]; CCT3 (HPRD) [PMID 11532003]; CCT4 (HPRD) [PMID 11532003]; CCT5 (HPRD) [PMID 11532003]; CCT6A (BioGRID/HPRD) [PMID 11532003, 33961781]; CCT7 (BioGRID/HPRD) [PMID 11532003, 33961781]; CCT8 (BioGRID) [PMID 26344197, 34079125].
TUBB interacts with CD274 (BioGRID) [PMID 36376293]; CD4 (IntAct/BioGRID) [PMID 15047060]; CD48 (BioGRID) [PMID 33961781]; CD81 (BioGRID) [PMID 23463506]; CDC20 (BioGRID) [PMID 23443559]; CDC37 (BioGRID) [PMID 24189400, 34079125]; CDC42 (IntAct/BioGRID) [PMID 31980649]; CDC42SE2 (BioGRID) [PMID 33961781]; CDC5L (IntAct/BioGRID) [PMID 20467437, 35831314]; CDH1 (BioGRID) [PMID 25468996]; CDHR4 (BioGRID) [PMID 33961781]; CDK1 (BioGRID) [PMID 16371510]; CDK13 (IntAct/BioGRID) [PMID 26186194, 28514442]; CDK20 (BioGRID) [PMID 33961781]; CDK4 (BioGRID) [PMID 34079125]; CDK5RAP1 (BioGRID) [PMID 33961781]; CDK7 (BioGRID) [PMID 36042349]; CDK9 (BioGRID) [PMID 26209609]; CDKN1A (BioGRID) [PMID 23443559]; CDKN2A (IntAct/BioGRID) [PMID 17955473, 20360068]; CEP250 (BioGRID) [PMID 23443559]; CEP295 (BioGRID) [PMID 27185865]; CEP41 (BioGRID) [PMID 34079125]; CEP76 (BioGRID) [PMID 23443559]; CFTR (IntAct) [PMID 29924966, 36012204].
TUBB interacts with CHD3 (BioGRID) [PMID 28977666]; CHD4 (BioGRID) [PMID 28977666]; CHUK (IntAct) [PMID 14743216]; CIAO2A (BioGRID) [PMID 33961781]; CIP2A (BioGRID) [PMID 34079125]; CLIP1 (IntAct/DIP/BioGRID) [PMID 16455083, 17563362]; CMTM5 (IntAct/BioGRID) [PMID 25416956]; CNN1 (BioGRID) [PMID 10220577]; CNP (BioGRID) [PMID 33961781]; COP1 (BioGRID) [PMID 37689310]; COPB2 (BioGRID) [PMID 26344197]; COPE (BioGRID) [PMID 27684187]; COPS5 (IntAct/BioGRID) [PMID 21145461, 35831314]; COPS6 (IntAct/BioGRID) [PMID 21145461]; CREBBP (BioGRID) [PMID 32238831]; CRIPT (HPRD) [PMID 9581762]; CRK (BioGRID) [PMID 19380743]; CRMP1 (BioGRID) [PMID 34079125]; CRY1 (BioGRID) [PMID 25756610]; CRYAB (HPRD) [PMID 16049941]; CRYZ (BioGRID) [PMID 22863883]; CSNK1A1 (BioGRID) [PMID 27684187]; CSNK1G3 (IntAct/BioGRID) [PMID 28514442]; CSNK2A2 (BioGRID) [PMID 35271311]; CSPP1 (BioGRID) [PMID 34079125].
TUBB interacts with CST11 (BioGRID) [PMID 33961781]; CTBP1 (IntAct) [PMID 31041561]; CTIF (BioGRID) [PMID 33783327]; CTNNB1 (BioGRID/HPRD) [PMID 17289029, 27684187]; CTSG (BioGRID) [PMID 33961781]; CUL1 (IntAct/BioGRID) [PMID 21145461]; CUL2 (IntAct/BioGRID) [PMID 21145461]; CUL3 (IntAct/BioGRID) [PMID 21145461, 35563538]; CUL4A (IntAct/BioGRID) [PMID 21145461]; CUL4B (IntAct/BioGRID) [PMID 21145461, 28225217]; CUL5 (IntAct/BioGRID) [PMID 21145461]; CYLD (BioGRID) [PMID 27591049]; D2HGDH (BioGRID) [PMID 33961781]; DAAM1 (IntAct/BioGRID) [PMID 28514442, 33961781]; DCTN1 (HPRD) [PMID 7878030]; DCUN1D1 (IntAct/BioGRID) [PMID 21145461]; DDB1 (BioGRID) [PMID 35831314]; DDRGK1 (BioGRID) [PMID 32807901]; DDX23 (BioGRID) [PMID 35831314]; DDX39B (BioGRID) [PMID 27684187]; DDX3X (IntAct) [PMID 15047060, 22810585]; DDX5 (IntAct) [PMID 15047060]; DFFA (BioGRID) [PMID 22863883]; DHDH (BioGRID) [PMID 33961781]; DHRS2 (IntAct) [PMID 15047060].
TUBB interacts with DISC1 (IntAct/BioGRID) [PMID 17043677, 31413325]; DLST (IntAct) [PMID 32814053]; DNAJA1 (IntAct/BioGRID) [PMID 20360068, 35271311]; DNAJA2 (IntAct/BioGRID) [PMID 20360068]; DNAJA3 (BioGRID) [PMID 33957083]; DNAJA4 (IntAct/BioGRID) [PMID 20360068, 33961781]; DNM1 (HPRD) [PMID 16049941]; DPYSL2 (BioGRID/HPRD) [PMID 12134159, 34079125]; DPYSL3 (BioGRID) [PMID 34079125]; DPYSL4 (BioGRID) [PMID 34079125]; DPYSL5 (BioGRID) [PMID 34079125]; DTWD2 (BioGRID) [PMID 33961781]; DUX4 (IntAct/BioGRID) [PMID 26816005]; DYNLL1 (HPRD) [PMID 14760703]; DYRK2 (IntAct) [PMID 32707033]; ECPAS (BioGRID) [PMID 20682791]; EDF1 (BioGRID) [PMID 34079125]; EDN3 (BioGRID) [PMID 33961781]; EEF1A1 (BioGRID/HPRD) [PMID 12840015, 22939629, 26344197, 35831314]; EEF1B2 (IntAct) [PMID 15047060]; EEF1G (BioGRID/HPRD) [PMID 12840015, 35831314]; EEF2 (BioGRID) [PMID 26344197]; EFNA2 (BioGRID) [PMID 33961781]; EFTUD2 (BioGRID) [PMID 28515276, 35831314]; EGFR (IntAct/BioGRID) [PMID 15657067, 23956138].
TUBB interacts with EGLN3 (BioGRID) [PMID 26972000]; EIF2A (BioGRID) [PMID 33961781]; EIF3B (IntAct) [PMID 15047060]; EIF3C (IntAct) [PMID 15047060]; EIF3D (IntAct) [PMID 15047060]; EIF3E (IntAct) [PMID 15047060]; EIF3F (BioGRID) [PMID 31527668]; EIF3I (IntAct) [PMID 15047060]; EIF3K (IntAct) [PMID 15047060]; EIF3M (IntAct) [PMID 15047060]; EIF4A2 (IntAct/BioGRID) [PMID 15047060, 34079125]; EIF5 (BioGRID) [PMID 22863883]; ELAVL1 (BioGRID) [PMID 19322201]; ELK1 (IntAct/BioGRID) [PMID 31980649]; EMC2 (BioGRID) [PMID 27342126]; EMD (BioGRID) [PMID 23443559]; EML1 (IntAct/BioGRID) [PMID 28514442, 33961781]; EML4 (IntAct/BioGRID) [PMID 28514442, 31409757]; ENO1 (IntAct) [PMID 15047060]; EP400 (BioGRID) [PMID 33961781]; EPHA4 (IntAct/BioGRID) [PMID 28514442, 33961781]; EPHA7 (BioGRID) [PMID 33961781]; EPRS1 (BioGRID) [PMID 22939629]; EPS15 (BioGRID) [PMID 19380743]; ERBB3 (BioGRID) [PMID 24189400].
TUBB interacts with ERG (BioGRID) [PMID 21575865]; ERLIN2 (BioGRID) [PMID 22119785]; ERRFI1 (BioGRID) [PMID 24189400]; ESR1 (BioGRID/HPRD) [PMID 15556606, 20348541]; ESRP2 (BioGRID) [PMID 33961781]; ESRRB (BioGRID) [PMID 24189400]; ETV3 (BioGRID) [PMID 33961781]; EZH2 (BioGRID) [PMID 36517590]; F12 (BioGRID) [PMID 33961781]; FAF1 (BioGRID) [PMID 28443643, 35704671]; FAM174A (BioGRID) [PMID 33961781]; FAM83D (BioGRID) [PMID 33961781]; FAM83F (BioGRID) [PMID 33961781]; FAM91A1 (BioGRID) [PMID 33961781]; FARSB (IntAct) [PMID 15047060]; FAS (BioGRID) [PMID 33961781]; FBL (HPRD) [PMID 14583623]; FBP1 (BioGRID) [PMID 32041737]; FBXO6 (BioGRID) [PMID 22268729]; FBXW5 (BioGRID) [PMID 33961781]; FGD5 (BioGRID) [PMID 33762435]; FKBP4 (BioGRID) [PMID 34079125]; FLNA (HPRD) [PMID 16944923]; FN1 (BioGRID) [PMID 19738201]; FNBP1 (BioGRID) [PMID 19041431].
TUBB interacts with FNDC3A (BioGRID) [PMID 32963011]; FOLR1 (BioGRID) [PMID 34185411]; FOXD4 (BioGRID) [PMID 33961781]; FUS (BioGRID) [PMID 25192599]; FXR1 (IntAct/BioGRID) [PMID 21653829]; FYTTD1 (BioGRID) [PMID 19836239]; GABARAP (BIND/IntAct) [PMID 9892355, 20562859]; GABARAPL1 (IntAct) [PMID 20562859]; GABARAPL2 (IntAct) [PMID 20562859]; GABRA1 (BioGRID) [PMID 36030824]; GAN (BioGRID) [PMID 26460568]; GAPDH (IntAct/BioGRID) [PMID 15047060, 22863883]; GCG (BioGRID) [PMID 30713523]; GDAP1 (BioGRID) [PMID 21890626]; GDI2 (BioGRID) [PMID 34079125]; GET3 (BioGRID) [PMID 22863883]; GFAP (HPRD) [PMID 16049941]; GFER (IntAct/BioGRID) [PMID 28514442, 33961781]; GFPT2 (BioGRID) [PMID 33961781]; GLIS2 (HPRD) [PMID 17289029]; GLMP (BioGRID) [PMID 33961781]; GMPPA (BioGRID) [PMID 33961781]; GNAI2 (IntAct) [PMID 15047060]; GPAA1 (HPRD) [PMID 12052837]; GPR45 (BioGRID) [PMID 33961781].
TUBB interacts with GPR55 (BioGRID) [PMID 33961781]; GRB2 (IntAct/BioGRID) [PMID 12577067, 19380743]; GRK2 (IntAct) [PMID 24813628]; GRM1 (HPRD) [PMID 9886087]; GRN (IntAct) [PMID 26370502]; GTF2A1 (HPRD) [PMID 11780067]; GTF2B (HPRD) [PMID 11780067]; GTF2E1 (HPRD) [PMID 11780067]; GTF2E2 (HPRD) [PMID 11780067]; GTF2F1 (BioGRID/HPRD) [PMID 11780067, 35831314]; GTF2H4 (HPRD) [PMID 11780067]; GTF3C5 (BioGRID) [PMID 33961781]; GZMH (BioGRID) [PMID 33961781]; H2AC4 (BioGRID) [PMID 27248496]; H2AC8 (BioGRID) [PMID 27248496]; H2BC10 (IntAct) [PMID 15047060]; H2BC4 (IntAct) [PMID 15047060]; H2BC6 (IntAct) [PMID 15047060]; H2BC7 (IntAct) [PMID 15047060]; H2BC8 (IntAct) [PMID 15047060]; H4C1 (BioGRID) [PMID 27248496]; H4C11 (BioGRID) [PMID 27248496]; H4C12 (BioGRID) [PMID 27248496]; H4C13 (BioGRID) [PMID 27248496]; H4C14 (BioGRID) [PMID 27248496].
TUBB interacts with H4C15 (BioGRID) [PMID 27248496]; H4C16 (BioGRID) [PMID 27248496]; H4C2 (BioGRID) [PMID 27248496]; H4C3 (BioGRID) [PMID 27248496]; H4C4 (BioGRID) [PMID 27248496]; H4C5 (BioGRID) [PMID 27248496]; H4C6 (BioGRID) [PMID 27248496]; H4C8 (BioGRID) [PMID 27248496]; H4C9 (BioGRID) [PMID 27248496]; HACE1 (BioGRID) [PMID 24614889]; HADHA (BioGRID) [PMID 34079125]; HAUS1 (BioGRID/HPRD) [PMID 15082789, 23443559]; HAUS2 (BioGRID) [PMID 23443559]; HAUS5 (BioGRID) [PMID 33961781]; HAUS6 (BioGRID) [PMID 33961781]; HDAC1 (IntAct/BioGRID) [PMID 31980649]; HDAC4 (BioGRID) [PMID 27684187]; HDAC5 (BioGRID) [PMID 21081666]; HDAC6 (BioGRID/HPRD) [PMID 12606581, 19961433, 23703321, 26643866, 35676659]; HEXIM1 (BioGRID) [PMID 29845934]; HEY1 (BioGRID) [PMID 27129302]; HGS (BioGRID) [PMID 19019082]; HJURP (BioGRID) [PMID 33961781]; HNRNPA1 (IntAct) [PMID 15047060]; HNRNPA2B1 (IntAct) [PMID 15047060].
TUBB interacts with HNRNPD (IntAct) [PMID 15047060]; HNRNPH1 (IntAct) [PMID 15047060]; HNRNPU (BioGRID/HPRD) [PMID 12840015, 35831314]; HSF1 (BioGRID) [PMID 36339263]; HSP90AA1 (IntAct/BioGRID/HPRD) [PMID 15047060, 16049941, 21360678]; HSP90AB1 (IntAct/BioGRID) [PMID 15047060, 26344197]; HSP90B1 (BioGRID) [PMID 35831314]; HSPA1A (BioGRID) [PMID 22863883, 32687490]; HSPA1B (BioGRID) [PMID 22863883, 32687490]; HSPA2 (BioGRID) [PMID 34079125]; HSPA4 (BioGRID) [PMID 26344197]; HSPA5 (BioGRID/HPRD) [PMID 12840015, 35831314, 36042349]; HSPA7 (BioGRID) [PMID 22863883, 32687490]; HSPA8 (IntAct/BioGRID/HPRD) [PMID 15047060, 16049941, 25864199, 26344197, 27684187, 32687490]; HSPD1 (IntAct) [PMID 15047060]; HTRA2 (BioGRID) [PMID 17266347]; HTRA3 (IntAct) [PMID 29477555]; HTRA4 (IntAct/BioGRID) [PMID 31470122]; HTT (IntAct/BioGRID/HPRD) [PMID 11870213, 12417652, 32814053]; HUS1B (BioGRID) [PMID 33961781]; HUWE1 (BioGRID) [PMID 25147182]; ICAM1 (BioGRID) [PMID 23463506]; ID2 (BioGRID) [PMID 26735018]; IFI16 (BioGRID) [PMID 31665637]; IFIT2 (BioGRID) [PMID 21642987].
TUBB interacts with IFT122 (BioGRID) [PMID 33961781]; IFT88 (IntAct) [PMID 27173435]; IGF2BP3 (BioGRID) [PMID 35031058]; IGSF8 (BioGRID) [PMID 23463506]; IKBKB (IntAct) [PMID 14743216]; IKBKE (IntAct) [PMID 14743216]; IKBKG (IntAct) [PMID 14743216]; IL12RB1 (BioGRID) [PMID 33961781]; INPPL1 (BioGRID) [PMID 19380743]; INTS10 (IntAct) [PMID 33548203]; IQCB1 (IntAct/BioGRID) [PMID 21565611]; IQGAP3 (BioGRID) [PMID 33961781]; ITFG1 (BioGRID) [PMID 25437307]; ITGAD (BioGRID) [PMID 33961781]; ITLN1 (BioGRID) [PMID 33961781]; JUN (IntAct) [PMID 20195357, 25609649]; KAT2A (BioGRID) [PMID 20691906]; KAT6A (BioGRID) [PMID 36180891]; KATNA1 (IntAct) [PMID 26929214]; KATNAL1 (IntAct) [PMID 26929214]; KATNAL2 (IntAct) [PMID 26929214]; KATNB1 (IntAct) [PMID 26929214]; KATNBL1 (IntAct) [PMID 26929214]; KCNH5 (BioGRID) [PMID 18458804]; KCTD15 (BioGRID) [PMID 29665387].
TUBB interacts with KCTD9 (BioGRID) [PMID 36055981]; KLK5 (BioGRID) [PMID 33961781]; KMT2C (HPRD) [PMID 12482968]; KMT2D (HPRD) [PMID 12482968]; KPNA5 (IntAct) [PMID 22810585, 25158218]; KPNB1 (IntAct) [PMID 15047060]; KRT1 (HPRD) [PMID 16944923]; KRT10 (HPRD) [PMID 16944923]; KRT8 (HPRD) [PMID 16944923]; L1TD1 (IntAct) [PMID 25702638]; LAMP2 (BioGRID) [PMID 22939629]; LARP7 (BioGRID) [PMID 26725010, 29845934]; LARS1 (BioGRID) [PMID 27684187]; LAS1L (BioGRID) [PMID 33961781]; LATS1 (BioGRID) [PMID 35941108]; LCK (IntAct/BioGRID) [PMID 15047060, 31980649]; LDHA (BioGRID) [PMID 34079125]; LGALS2 (BioGRID) [PMID 15129282]; LGALS3BP (BioGRID) [PMID 23443559]; LGR4 (BioGRID) [PMID 24639526]; LHPP (BioGRID) [PMID 33948363]; LIN28A (IntAct) [PMID 34816099]; LINC-PINT (IntAct) [PMID 30367041]; LINC01554 (BioGRID) [PMID 30809309]; LNX2 (IntAct/BioGRID) [PMID 21516116, 29892012, 31515488].
TUBB interacts with LOXL2 (IntAct) [PMID 31911079]; LOXL4 (BioGRID) [PMID 33961781]; LRPPRC (IntAct) [PMID 15047060]; LRRC31 (BioGRID) [PMID 33005030]; LRRK1 (IntAct) [PMID 24947832]; LRRK2 (IntAct/BioGRID) [PMID 18214993, 19545277, 24275654, 24687852, 24947832, 31046837]; LRSAM1 (IntAct) [PMID 27615052]; LTA (BioGRID) [PMID 33961781]; LY86 (BioGRID) [PMID 33961781]; MACROH2A1 (BioGRID) [PMID 35831314]; MAD2L1 (IntAct/BioGRID) [PMID 26496610]; MAGEA2 (BioGRID) [PMID 21516116, 25416956]; MAGEA2B (BioGRID) [PMID 21516116, 25416956]; MAGEA3 (BioGRID) [PMID 31267705]; MAGED2 (BioGRID) [PMID 23443559]; MAL2 (IntAct/BioGRID) [PMID 25416956]; MAP1A (HPRD) [PMID 11278895]; MAP1LC3A (IntAct/BioGRID) [PMID 20562859, 22963397]; MAP1LC3B (IntAct/BioGRID) [PMID 20562859, 33545068]; MAP2K2 (IntAct/BioGRID) [PMID 31980649, 33961781]; MAP2K3 (IntAct/BioGRID) [PMID 27684187, 31980649]; MAP2K5 (IntAct/BioGRID) [PMID 31980649]; MAP3K1 (IntAct) [PMID 14743216]; MAP3K10 (HPRD) [PMID 9629920]; MAP3K14 (IntAct) [PMID 14743216].
TUBB interacts with MAP3K3 (IntAct) [PMID 14743216]; MAP3K5 (HPRD) [PMID 16049941]; MAP3K7 (IntAct) [PMID 14743216]; MAP3K8 (IntAct) [PMID 14743216]; MAP4 (HPRD) [PMID 12855424]; MAP6 (HPRD) [PMID 8700896]; MAPK7 (BioGRID) [PMID 23428871]; MAPRE1 (BioGRID) [PMID 16455083, 23128140]; MAPT (IntAct/BioGRID/HPRD) [PMID 9922135, 29382714, 30274285, 35063084, 36634849]; MARCHF7 (BioGRID) [PMID 33961781]; MARK4 (IntAct/BioGRID/HPRD) [PMID 14594945]; MAT2A (BioGRID) [PMID 26344197]; MAT2B (BioGRID) [PMID 22863883]; MATR3 (BioGRID/HPRD) [PMID 12840015, 35831314]; MBP (HPRD) [PMID 16049941]; MCM2 (BioGRID) [PMID 25963833]; MCM3AP (BioGRID) [PMID 33961781]; MCM5 (BioGRID) [PMID 25963833]; MCM8 (IntAct/BioGRID) [PMID 28514442, 33961781]; MDM2 (IntAct/BioGRID) [PMID 17373842, 20195357]; MDN1 (BioGRID) [PMID 33961781]; MED1 (HPRD) [PMID 11780067]; MED21 (HPRD) [PMID 11780067]; MEPCE (BioGRID) [PMID 29845934]; METTL14 (IntAct/BioGRID) [PMID 29507755].
TUBB interacts with METTL3 (IntAct/BioGRID) [PMID 29507755]; MGARP (BioGRID) [PMID 33961781]; MICALL2 (BioGRID) [PMID 36307841]; MICU2 (IntAct/BioGRID) [PMID 28514442]; MID1 (BioGRID) [PMID 26748699]; MID2 (BioGRID) [PMID 26748699]; MISP (BioGRID) [PMID 33961781]; MME (IntAct) [PMID 15047060]; MMGT1 (BioGRID) [PMID 27342126]; MRGBP (HPRD) [PMID 12963728]; MRPS12 (BioGRID) [PMID 33961781]; MSH2 (BioGRID) [PMID 35831314]; MSN (BioGRID) [PMID 34079125]; MSX2 (BioGRID) [PMID 35356984]; MTA3 (IntAct) [PMID 26028330]; MTCH2 (BioGRID) [PMID 27684187]; MTNR1A (IntAct/BioGRID) [PMID 26514267]; MTNR1B (IntAct/BioGRID) [PMID 26514267]; MTOR (BioGRID) [PMID 34171383]; MTUS1 (BioGRID) [PMID 33961781]; MX1 (HPRD) [PMID 1629950]; MYC (BioGRID) [PMID 20691906, 29467282, 35013218, 36424410]; MYCN (BioGRID) [PMID 35013218]; MYL12A (IntAct) [PMID 15047060]; MYL6 (IntAct) [PMID 15047060].